Short stature-delayed bone age due to thyroid hormone metabolism deficiency ORPHA:171706
Homo sapiens, Enrichr library Orphanet Augmented 2021

Set type: genes associated with a disease
Resource: http://www.orphadata.org/

Genes (101):
AKAP9, ALG13, ANKHD1, ANKRD12, ANKRD36B, ANKRD36BP2, ARID4A, ARID4B, ATAD2B, ATF7IP, ATP9B, ATXN7, BAZ2B, BCLAF3, BOD1L1, BRD10, BRWD1, C12orf76, CARF, CCDC66, CENPC, CEP95, CHD2, CLK1, CNTRL,
DDHD1, DMAC2L, DMTF1, ELF2, EPB41, EPC1, FNBP4, GOLGA2P5, HELB, HERC1, INO80D, KANSL1, KAT6A, KMT2E, KPNA5, LRRC37A2, LRRC37B, MBTD1, MDM4, MTERF4, N4BP2L2, NAA16, NIPBL, NKTR, NPIPB4,
OFD1, PAN3, PARP15, PCF11, PEX1, PHC3, PHIP, PNISR, RABGAP1L, RBM33, RBM39, RBM5, RC3H1, RCOR3, RESF1, RNPC3, RPAP2, RSRC2, RSRP1, SECISBP2, SEMA4D, SENP6, SENP7, SFI1, SHPRH,
SMG1, SPG11, TNRC6B, TRIM52, UBN2, USF3, YTHDC1, ZBTB37, ZC3H6, ZFC3H1, ZFP14, ZMAT1, ZNF224, ZNF26, ZNF292, ZNF333, ZNF33A, ZNF33B, ZNF37BP, ZNF397, ZNF431, ZNF493, ZNF506, ZNF652, ZNF708,
ZNF814
